# articulation disorder

Organism: Caenorhabditis elegans
Source: Alliance of Genome Resources disease annotations
Evidence codes: IEA electronic annotation

A speech disorder that involves mispronouncing speech sounds by omitting, distorting, substituting, or adding sounds which can make speech difficult to understand.

Associated genes (2):
- fkh-7 (Fork-head domain-containing protein): implicated via orthology, IEA based on FOXP2 (Hsa)
- nlr-1 (Neurexin like receptor 1): implicated via orthology, IEA based on CNTNAP2 (Hsa)

Further genes annotated to more specific terms (1):
polg-1

Identifier: DOID:4186
Synonyms: articulation disorders; articulation impairment; developmental articulation disorder; developmental articulation disorders; disarticulation disorder; disarticulation disorders
Parent terms: is a speech disorder
Child terms with annotated genes: Dysarthria (1)
